Phenotype: cytoplasmic microtubules nucleated from eMTOC present in decreased numbers
Species: Schizosaccharomyces pombe
Database: PomBase single-locus phenotype annotations
Description: A cell phenotype observed in the vegetative growth phase of the life cycle in which the cell contains fewer cytoplasmic microtubules nucleated from the equatorial microtubule organizing center than normal.
Identifier: FYPO:0004733
Synonyms: cytoplasmic microtubules nucleated from eMTOC present in decreased numbers during vegetative growth; cytoplasmic microtubules nucleated from eMTOC present in reduced numbers; cytoplasmic microtubules nucleated from equatorial microtubule organizing center present in decreased numbers; decreased number of cytoplasmic microtubules nucleated from eMTOC; reduced number of cytoplasmic microtubules nucleated from eMTOC
Parent terms: is a microtubules present in decreased numbers

Genes whose perturbation gives this phenotype (1):
- alp4 (gamma tubulin complex GCP2 subunit Alp4): alp4-1891 (unknown, Not assayed or wild type, microscopy) PMID:15772152
